Organism: Homo sapiens
Source: Enrichr library PFOCR Pathways 2023
Set type: genes read from a pathway figure of a published paper
Resource: https://pfocr.wikipathways.org/

Genes (9):
BAD, FOS, JUN, MCL1, MTOR, MUC1, MYC, SRC, STAT3

Gene list: PMC4796823 F1
Study: PMC4796823
